Organism: Homo sapiens
Source: Enrichr library Rummagene signatures
Set type: gene sets mined from supplementary tables of open-access papers
Resource: https://rummagene.com/

Labelled down (38):
- ABCA1 (ATP binding cassette subfamily A member 1)
- AXL (AXL receptor tyrosine kinase)
- C5AR1 (complement C5a receptor 1)
- CAV1 (caveolin 1)
- CD151 (CD151 molecule (Raph blood group))
- CD4 (CD4 molecule)
- CD44 (CD44 molecule (IN blood group))
- CD63 (CD63 molecule)
- CD81 (CD81 molecule)
- CD93 (CD93 molecule)
- DCC (DCC netrin 1 receptor)
- EDNRB (endothelin receptor type B)
- EGFR (epidermal growth factor receptor)
- F11R (F11 receptor)
- HHIP (hedgehog interacting protein)
- IL3RA (interleukin 3 receptor subunit alpha)
- ITGA3 (integrin subunit alpha 3)
- ITGAX (integrin subunit alpha X)
- ITGB2 (integrin subunit beta 2)
- LILRA1 (leukocyte immunoglobulin like receptor A1)
- LILRA2 (leukocyte immunoglobulin like receptor A2)
- LILRA3 (leukocyte immunoglobulin like receptor A3)
- LILRA4 (leukocyte immunoglobulin like receptor A4)
- LILRA6 (leukocyte immunoglobulin like receptor A6)
- LILRB1 (leukocyte immunoglobulin like receptor B1)
- LILRB2 (leukocyte immunoglobulin like receptor B2)
- LILRB5 (leukocyte immunoglobulin like receptor B5)
- MST1R (macrophage stimulating 1 receptor)
- OCLN (occludin)
- PLAUR (plasminogen activator, urokinase receptor)
- PLXNC1 (plexin C1)
- PLXND1 (plexin D1)
- PTPRF (protein tyrosine phosphatase receptor type F)
- ROBO4 (roundabout guidance receptor 4)
- SORT1 (sortilin 1)
- TGFBR2 (transforming growth factor beta receptor 2)
- TIE1 (tyrosine kinase with immunoglobulin like and EGF like domains 1)
- TNFRSF12A (TNF receptor superfamily member 12A)

Gene list: PMC7294944-ijbsv16p2205s2.xlsx-Pairs Down In LUAD-receptor
Study: PMC7294944
